Gene list: anaphase-promoting complex-dependent catabolic process (GO:0031145)
Species: Saccharomyces cerevisiae
Database: YeastEnrichr library GO Biological Process 2018
Set type: genes annotated to a Gene Ontology biological process

Genes (14):
DOC1, APC5, CDC16, CDC26, CDC23, SWM1, UBC11, CDC20, APC2, APC11, CDC27, APC1, APC4, MND2
